# collagenous dermal stroma

Organism: Danio rerio
Source: Alliance of Genome Resources curated wild-type expression
Aspect: zebrafish anatomy

Acellular anatomical structure that is a layer of collagen fibrils in the immature integument in a subepidermal space. At first, the fibrils are all oriented in the same direction, later they form the complex plywood-like structure that is characteristic of the dermal deep region.

Genes expressed here (1):
- col12a1a (collagen, type XII, alpha 1a): (Larval:Protruding-mouth, immunohistochemistry) PMID:18983916

Identifier: ZFA:0001186
Synonyms: primary dermal stroma
Parent terms: is a anatomical entity; is a acellular anatomical structure; part of dermis
